Organism: Homo sapiens
Source: Enrichr library Rare Diseases AutoRIF Gene Lists
Set type: genes associated with a disease
Resource: https://amp.pharm.mssm.edu/geneshot/

Genes (11):
- OFD1 (OFD1 centriole and centriolar satellite protein)
- IFT57 (intraflagellar transport 57)
- COIL (coilin)
- PACRG (parkin coregulated)
- GLI3 (GLI family zinc finger 3)
- NEK1 (NIMA related kinase 1)
- C2CD3 (C2 domain containing 3 centriole elongation regulator)
- NPHP4 (nephrocystin 4)
- SELL (selectin L)
- GAL (galanin and GMAP prepropeptide)
- CLPS (colipase)

Gene set: Orofaciodigital syndrome 12
